# GBF2 (AT4G01120)

Organism: Arabidopsis thaliana
Source: AGRIS AtRegNet

Confirmed direct targets, PMID 25533953 (2):
- IRX9 (Nucleotide-diphospho-sugar transferases superfamily protein)
- BGLU46 (beta glucosidase 46)
